hsa circRNA 103809
Homo sapiens, miEAA, NPInter mature

microRNAs (2):
hsa-miR-4302, hsa-miR-490-3p
